Organism: Homo sapiens
Source: Harmonizome dataset GO Biological Process Annotations 2025
Set type: biological process
Association: gene-biological process associations from curated gene annotations
Measurement: association by literature curation

Genes (25):
- ADIPOQ (adiponectin, C1Q and collagen domain containing)
- ANK3 (ankyrin 3)
- CARTPT (CART prepropeptide)
- CD80 (CD80 molecule)
- CDKN2AIP (CDKN2A interacting protein)
- CLSTN1 (calsyntenin 1)
- CLSTN2 (calsyntenin 2)
- CLSTN3 (calsyntenin 3)
- EDN1 (endothelin 1)
- EDN3 (endothelin 3)
- GATA3 (GATA binding protein 3)
- GPNMB (glycoprotein nmb)
- GRIK5 (glutamate ionotropic receptor kainate type subunit 5)
- HCRT (hypocretin neuropeptide precursor)
- HOMER1 (homer scaffold protein 1)
- ILK (integrin linked kinase)
- KCTD13 (potassium channel tetramerization domain containing 13)
- LGI1 (leucine rich glioma inactivated 1)
- LLGL1 (LLGL scribble cell polarity complex component 1)
- NMU (neuromedin U)
- PTPN23 (protein tyrosine phosphatase non-receptor type 23)
- SOX11 (SRY-box transcription factor 11)
- SYT1 (synaptotagmin 1)
- TNF (tumor necrosis factor)
- WLS (Wnt ligand secretion mediator)

Gene list: positive regulation of cell communication
Any process that increases the frequency, rate or extent of cell communication. Cell communication is the process that mediates interactions between a cell and its surroundings. Encompasses interactions such as signaling or attachment between one cell and another cell, between a cell and an extracellular matrix, or between a cell and any other aspect of its environment. (Gene Ontology, GO_0010647)
Link: http://amigo.geneontology.org/amigo/term/GO:0010647
